Organism: Homo sapiens
Source: Enrichr library DisGeNET
Set type: genes associated with a disease
Resource: https://www.disgenet.org

Genes (16):
ABCC8, EIF2AK3, FOXP3, GCK, HNF1A, INS, INS-IGF2, KCNA3, KCNJ11, MAFD2, MNX1, PDX1, PTF1A, SLC2A2, STAT3, TNDM

Gene list: DIABETES MELLITUS, PERMANENT NEONATAL
